# GO0002063 chondrocyte development

Organism: Homo sapiens
Source: miEAA, miRWalk GO mature

microRNAs (15):
hsa-miR-516a-3p hsa-miR-193b-3p hsa-miR-218-5p hsa-miR-98-5p hsa-miR-215-5p hsa-miR-516a-5p hsa-miR-29a-3p hsa-miR-16-5p hsa-miR-1-3p hsa-miR-192-5p hsa-miR-124-3p hsa-miR-186-5p hsa-miR-26b-5p hsa-miR-335-5p hsa-miR-155-5p
